Compounds and their targets, Probes & Drugs
Organism: Homo sapiens

ORIC-533: NT5E (inhibitor; biochemical pActivity 8.0)
compound 15 [PMID: 32045236]: NT5E (inhibitor; biochemical pActivity 8.46; cellular pActivity 8.46)
compound 49 [PMID: 36529947]: NT5E (inhibitor; biochemical pActivity 9.77; cellular pActivity 9.86)
PD182818: NTBBF1.1 (biochemical pActivity 5.18); CA9 (biochemical pActivity 5.11)
PD183248: NTBBF1.1 (biochemical pActivity 7.21); CA9 (biochemical pActivity 7.11)
PD183104: NTBBF1.1 (biochemical pActivity 7.48); CA9 (biochemical pActivity 7.33)
PD183067: NTBBF1.1 (biochemical pActivity 7.58); CA9 (biochemical pActivity 7.42)
PD183246: NTBBF1.1 (biochemical pActivity 7.65); CA9 (biochemical pActivity 7.14)
PD183230: NTBBF1.1 (biochemical pActivity 8.06); CA9 (biochemical pActivity 7.21)
PD183247: NTBBF1.1 (biochemical pActivity 9.0); CA9 (biochemical pActivity 7.15)
PD183249: NTBBF1.1 (biochemical pActivity 9.01); CA9 (biochemical pActivity 7.25)
PD216359: NTMT1 (biochemical pActivity 5.75; cellular pActivity 5.12); VHL (cellular pActivity 4.93)
PD216361: NTMT1 (biochemical pActivity 5.7; cellular pActivity 4.18); VHL (cellular pActivity 4.18)
PD216363: NTMT1 (biochemical pActivity 5.7; cellular pActivity 4.22); VHL (cellular pActivity 4.22)
BM30: NTMT1 (biochemical pActivity 5.91; cellular pActivity 6.18); NTMT2 (biochemical pActivity 5.43)
Venglustat: NTMT1 (biochemical pActivity 6.38; cellular pActivity 6.38); UGCG (inhibitor; biochemical pActivity 5.3; cellular pActivity 7.92; drug target)
GD433: NTMT1 (inhibitor; cellular pActivity 7.57); NTMT2 (inhibitor)
DC432 (trifluoroacetate salt): NTMT2 (biochemical pActivity 6.0); NTMT1 (biochemical pActivity 6.52; cellular pActivity 6.4)
TAVILERMIDE: NTRK1 (agonist)
PONAZURIL: NTRK1 (allosteric modulator)
PD 90780: NTRK1 (biochemical pActivity 4.33); NGFR (biochemical pActivity 6.7)
ALE-0540: NTRK1 (biochemical pActivity 5.23; cellular pActivity 5.43); NGFR (cellular pActivity 5.43)
PD189652: NTRK1 (biochemical pActivity 6.64); SCN9A (biochemical pActivity 7.62)
PD082313: NTRK1 (biochemical pActivity 6.84); PIK3CA (biochemical pActivity 7.92); KIT (biochemical pActivity 6.46)
PD189667: NTRK1 (biochemical pActivity 6.88); SCN9A (biochemical pActivity 6.47)
VM-902A: NTRK1 (biochemical pActivity 7.07)
PD242062: NTRK1 (biochemical pActivity 7.25)
Pyrazolo[1,5-a]pyrimidine derivative 18: NTRK1 (biochemical pActivity 7.26)
LOXO-195: NTRK1 (biochemical pActivity 7.26)
PD189654: NTRK1 (biochemical pActivity 7.28); SCN9A (biochemical pActivity 7.96)
PD189658: NTRK1 (biochemical pActivity 7.37); SCN9A (biochemical pActivity 6.36)
Pyrazolo[1,5-a]pyrimidine derivative 27: NTRK1 (biochemical pActivity 7.54)
Pyrazolo[1,5-a]pyrimidine derivative 14: NTRK1 (biochemical pActivity 7.54); JAK2 (biochemical pActivity 7.54)
PD082490: NTRK1 (biochemical pActivity 7.58); PIK3CA (biochemical pActivity 5.54)
Trk-IN-9: NTRK1 (biochemical pActivity 7.64); NTRK2 (biochemical pActivity 7.6); NTRK3 (biochemical pActivity 7.68)
TrkA/NGF-IN-1: NTRK1 (biochemical pActivity 7.68)
PD015768: NTRK1 (biochemical pActivity 7.7); KDR (biochemical pActivity 7.12)
Pyrazolo[1,5-a]pyrimidine derivative 16: NTRK1 (biochemical pActivity 7.79); JAK2 (biochemical pActivity 7.79)
PD189665: NTRK1 (biochemical pActivity 7.85); SCN9A (biochemical pActivity 5.51)
PD243729: NTRK1 (biochemical pActivity 7.92; cellular pActivity 7.06); NTRK2 (biochemical pActivity 7.33; cellular pActivity 4.7); NFE2 (biochemical pActivity 6.95)
